Methanoculleus marisnigri JR1: curated Gene Ontology annotations
Source: UniProt-GOA
Evidence codes: IPI physical interaction; ISS sequence or structural similarity

proteasome core complex, alpha-subunit complex (cellular component, GO:0019773)
- psmA (Proteasome subunit alpha): part of, ISS

identical protein binding (molecular function, GO:0042802)
- Memar_1924 (Signal peptide peptidase): enables, IPI with UniProtKB:A3CWV0 PMID:23254940
